Gene set: Vip+ GABAergic Neuron CL0000617
Species: Homo sapiens
Database: Enrichr library Azimuth Cell Types 2021
Set type: marker genes of a cell type
Resource: https://azimuth.hubmapconsortium.org/

Genes (10):
ADARB2, ERBB4, GALNTL6, GRM7, KCNT2, LRP1B, SLC24A3, SYNPR, THSD7A, VIP
